intermediate filament organization
Danio rerio, Gene Ontology annotations

Control of the spatial distribution of intermediate filaments; includes organizing filaments into meshworks, bundles, or other structures, as by cross-linking.

Identifier: GO:0045109
Synonyms: intermediate filament organisation
Parent terms: is a intermediate filament cytoskeleton organization; is a supramolecular fiber organization
Child terms with annotated genes: intermediate filament bundle assembly (6)
Aspect: biological process
Evidence codes: IBA biological aspect of ancestor; ISS sequence or structural similarity

Genes annotated directly (2):
- krt18a.1 (keratin 18a, tandem duplicate 1): involved in, ISS
- krt8 (keratin 8): involved in, ISS; IBA

Genes annotated directly: involved in, IBA (13):
- agfg1a (ArfGAP with FG repeats 1a)
- agfg1b (ArfGAP with FG repeats 1b)
- bfsp2 (beaded filament structural protein 2, phakinin)
- desma (desmin a)
- gfap (glial fibrillary acidic protein)
- inaa (internexin neuronal intermediate filament protein, alpha a)
- inab (internexin neuronal intermediate filament protein, alpha b)
- krt4 (keratin 4)
- krt5 (keratin 5)
- si:dkey-222f2.1 (si:dkey-222f2.1)
- si:dkey-222n6.2 (si:dkey-222n6.2)
- vimr1 (vimentin-related 1)
- zgc:136930 (zgc:136930)

Further genes annotated to more specific terms (6):
eppk1, neff2, nefla, nefma, nefmb, pkp2
